GO term: respiratory chain complex III
Species: Canis lupus familiaris
Database: Gene Ontology annotations
Description: A protein complex that transfers electrons from ubiquinol to cytochrome c and translocates two protons across a membrane. The complex contains a core structure of three catalytic subunits: cytochrome b, the Rieske iron sulfur protein (ISP), and cytochrome c1, which are arranged in an integral membrane-bound dimeric complex; additional subunits are present, and vary among different species.
Identifier: GO:0045275
Synonyms: complex III; cytochrome bc(1) complex; cytochrome bc1 complex; ubiquinol-cytochrome c oxidoreductase complex; ubiquinol-cytochrome-c reductase complex
Parent terms: is a cytochrome complex; is a respiratory chain complex; is a transmembrane transporter complex; is a oxidoreductase complex
Aspect: cellular component
Evidence codes: IBA biological aspect of ancestor; IEA electronic annotation

Genes annotated directly (7):
- CYTB (cytochrome b): part of, IEA; IBA
- UQCR11 (ubiquinol-cytochrome c reductase, complex III subunit XI): part of, IEA
- UQCRC1 (ubiquinol-cytochrome c reductase core protein 1): part of, IEA
- UQCRC2 (ubiquinol-cytochrome c reductase core protein 2): part of, IEA
- UQCRFS1 (ubiquinol-cytochrome c reductase, Rieske iron-sulfur polypeptide 1): part of, IBA; IEA
- UQCRH (ubiquinol-cytochrome c reductase hinge protein): part of, IBA; IEA
- UQCRQ (ubiquinol-cytochrome c reductase complex III subunit VII): part of, IEA; IBA
